microRNA set: GUGAGAA
Species: Sus scrofa
Database: miEAA, miRBase Seed family mature

microRNAs (1):
ssc-miR-9827-5p
